# ICD10:E

Organism: Homo sapiens
Source: DISEASES (Jensen lab), knowledge channel; confidence from 1 to 5

Genes annotated directly (12):
- APOA1 (apolipoprotein A1): confidence 4, AmyCo; UniProtKB-KW | confidence 5, MedlinePlus
- APOC3 (apolipoprotein C3): confidence 4, AmyCo | confidence 5, MedlinePlus
- APP (amyloid beta precursor protein): confidence 4, AmyCo; UniProtKB-KW | confidence 5, MedlinePlus
- CST3 (cystatin C): confidence 4, AmyCo; UniProtKB-KW | confidence 5, MedlinePlus
- GSN (gelsolin): confidence 4, AmyCo; UniProtKB-KW | confidence 5, MedlinePlus
- INS (insulin): confidence 4, AmyCo; UniProtKB-KW | confidence 5, MedlinePlus
- ITM2B (integral membrane protein 2B): confidence 4, AmyCo; UniProtKB-KW | confidence 5, MedlinePlus
- PRNP (prion protein (Kanno blood group)): confidence 4, AmyCo; UniProtKB-KW | confidence 5, MedlinePlus
- SAA1 (serum amyloid A1): confidence 3, AmyCo | confidence 4, AmyCo; UniProtKB-KW
- SAA2 (serum amyloid A2): confidence 3, AmyCo | confidence 4, AmyCo; UniProtKB-KW
- SERPINA1 (serpin family A member 1): confidence 4, AmyCo | confidence 5, MedlinePlus
- TTR (transthyretin): confidence 4, AmyCo; UniProtKB-KW | confidence 5, MedlinePlus

Genes annotated directly: confidence 5, MedlinePlus (414):
CYP11B2, GATA4, SLC7A7, PRODH, CAV3, TCF7L1, RAX, MMAB, ZSWIM6, DCT, DDC, SCGB3A2, CLCN5, GLDC, MT-CO2, NDUFB9, NDUFAF2, CYC1, MT-TL1, VKORC1, RAD50, HLA-DQB1, PEPD, ARNT2, MEN1,
ATP7A, HMGA2, CPT2, ABHD5, PNPLA6, OAS1, ABCA1, OPA3, GLUD1, HMBS, HSD3B7, PDSS2, FOXRED1, GRHPR, ABCD1, SLC46A1, MTR, TCN2, LCAT, SUOX, FBXL4, MOCOS, APC, TBC1D32, MRAP,
STK11, COQ8A, SUCLG1, COQ4, ROBO1, PNPT1, DHH, SLC16A1, GGCX, MTFMT, FH, MCCC2, HADH, GALC, SLC25A20, MOCS1, AGA, CBS, NDUFA1, HLA-DQA1, LIPA, COQ7, ALDH4A1, PHEX, MT-CO1,
HOGA1, ABCB1, RNPC3, NNT, CPOX, AMT, PCCA, FASTKD2, NDUFA13, NBN, RAD51C, ASAH1, MMAA, CCDC141, LHX4, AKT1, MAP3K1, MTRR, SI, SLC6A8, FARS2, NDUFS1, THADA, OCA2, TRPM6,
PDSS1, DPYD, GATM, GTPBP3, ERBB4, CPT1A, AKR1D1, GNMT, SOX3, ASL, KL, CTSA, NDUFS6, NDUFS2, TAT, PNPO, TFR2, HJV, APOB, MCM4, FTHL17, APRT, NEU1, ALDOB, CACNA1S,
PHGDH, DMRT1, SCN4A, TIMMDC1, SUCLA2, BOLA3, PGK1, G6PD, TPMT, MAT1A, PROP1, MT-CYB, COA6, COQ9, PPA2, ABCC2, NAGA, BRIP1, ABAT, BRCA2, LHCGR, SLC45A2, GFM1, PET100, MAOA,
ATP7B, SEMA7A, CLPB, SHOX, FMO3, GH1, SLC34A3, RAD51D, NDUFS8, MT-TV, UQCRB, CYP2A6, LDLR, TOX3, SLC25A1, UROS, TM6SF2, ARG1, ETHE1, HGD, MCCC1, BMP4, FAH, HPD, AMACR,
DLD, MBOAT7, HFE, CYP4F2, PDE11A, COQ2, NDUFS3, ECM1, PRKN, DGUOK, ECHS1, TPI1, PPM1K, ANGPTL3, PET117, NDUFAF6, POU1F1, GFM2, FGF23, PC, TMEM126B, COQ6, RRM2B, ZFPM2, BTK,
MMUT, MAN2B1, SERAC1, BRCA1, MT-ND4L, UROD, NDUFA10, CHEK2, ACADVL, DMP1, DNAJC19, MT-TI, MKRN3, MT-TW, NDUFA2, TPK1, LHX3, NAGS, SLC39A14, DHX37, OTC, KRR1, RAB5B, NDUFV2, ALDH5A1,
SLC30A10, AXL, AGXT, NDUFAF4, MMADHC, TAFAZZIN, NDUFB11, FOLR1, KISS1R, MCM6, SLC19A3, ACOX1, CD40, NDUFA11, NDUFB10, AMPD1, NDUFA12, GNE, NQO1, MT-CO3, MRE11, GNA11, WT1, IVD, TYRP1,
ACAD9, MOCS2, ASS1, CYP27A1, BARD1, PIK3CA, NUBPL, HAL, HSD17B4, SLC6A19, FTCD, COX14, HLCS, SERPINA6, FSHB, KISS1, UQCRQ, PAX6, HAMP, UQCC2, HLA-DRB1, SOX2, MANBA, COQ8B, FUCA1,
CYP2C9, NDUFB3, LBR, CTNNB1, CDH1, TK2, TP53, COX8A, PPOX, SLC24A5, CPS1, SLC25A13, YAP1, CFTR, HADHB, LIAS, COX20, BCS1L, COA5, AHCY, TWNK, AOPEP, D2HGDH, ARMC5, GPR143,
OTX2, TRIB1, GSS, COX6B1, COA8, GAMT, PCSK9, DENND1A, IGF2BP2, DBH, ALAS2, LIPT1, ALAD, TGIF1, NDUFS4, MT-ND4, EARS2, ACAT1, SLC40A1, PCCB, PDP1, NDUFA9, PDHB, GCKR, HADHA,
FSHR, GPHN, ITPR3, UQCRC2, LRMDA, PRPS1, AIFM1, CTNS, BTD, MTHFR, WNT4, NGLY1, SRY, IARS2, MC2R, AIRE, ACADM, LCT, OPCML, SCO1, XDH, TXNRD2, GLA, CASR, TYMP,
NDUFAF1, TTC19, NR0B1, AUH, L2HGDH, NDUFAF3, TIMM8A, MC1R, HPRT1, CDC73, MT-TK, MVK, GLI3, FECH, ACADS, MPV17, HIBCH, NFU1, TRMU, GLI2, GALT, COX5A, TYR, AASS, CP,
HESX1, PDHX, DPYS, SLC25A15, FOXA2, DHCR7, GALE, MTNR1B, TSFM, ACSF3, IL6, DCXR, COA7, CALU, LYRM7, F9, PALB2, CBX2, TTPA, POR, SDHAF1, DLAT, MTTP, MCEE, COA3,
SLC22A5, CAT, GALNT3, IDH2, UCP2, SOX9, UGT1A1, GHRHR, GALK1, ELAC2, SLC25A19, SAR1B, RNF216, SLC26A4

Genes annotated directly: confidence 4, UniProtKB-KW (246):
AARS2, ABCA7, ADAM10, ADCY3, ADIPOQ, ADRB3, AFF4, AGPAT2, AGRP, AKT2, ALDOA, ALG1, ALG11, ALG13, ALG2, ALG3, ALG6, ALG8, ALG9, ALG9-2, ALMS1, AMH, AMHR2, ANGPTL8, ARL6,
ARSK, ASIP, ATP13A2, ATP6AP1, ATP6AP2, B3GLCT, B4GALT1, BBIP1, BBS1, BBS10, BBS12, BBS2, BBS4, BBS5, BBS7, BBS9, BCAR1, BMP15, BNC1, BSCL2, C14orf39, CAD, CAMLG, CAPN10, CARTPT,
CAV1, CAVIN1, CCDC28B, CD38, CELA2A, CEP19, CEP290, CFAP418, CISD2, CLCN6, CLEC16A, CLPS, CNR1, COG1, COG2, COG3, COG4, COG6, COG7, COG8, CPE, CTSF, CYP19A1, DBN1, DCAF17,
DDOST, DHRSX, DIAPH2, DMXL2, DNAJC3, DPAGT1, DPM1, DPM2, DPM3, DUT, DYRK1B, EDEM3, EIF2AK3, EIF2S3, ENO3, ENPP2, EPM2A, ERCC6, FANCM, FCSK, FIGLA, FOXE1, FOXL2, FUT8, GALNS,
GALNT2, GCGR, GCH1, GDF9, GET4, GLIS3, GNRH1, GPNMB, GSK3A, GSK3B, GYG1, GYS1, GYS2, H0YJ60_HUMAN, HDAC8, HFM1, HSF2BP, HYAL1, IER3IP1, IFIH1, IFT172, IFT27, IFT74, INPP5E, INPPL1,
IRS4, KASH5, KCTD7, KIDINS220, KIF7, KMT2D, LAS1L, LDHA, LEP, LEPR, LIPE, LZTFL1, MAFA, MAGEL2, MAGT1, MANF, MAPK8IP1, MC4R, MCF2L2, MCM8, MEFV, MEIOB, MGA, MGAT2, MIA3,
MKKS, MKS1, MPDU1, MPI, MRAP2, MRPL39, MSH4, MSH5, NDNF, NKX2-1, NLRP3, NOBOX, NR0B2, NR3C1, NTRK2, NUS1, PCSK1, PCYT1A, PGAM2, PGM1, PHKA1, PHKA2, PHKB, PHKG2, PLAGL1,
POF1B, POMC, PPARG, PPP1R15B, PPP1R3A, PPP5C, PRKAG2, PSEN1, PSEN2, PTF1A, PTPRN, PTPRN2, PTS, QDPR, RETN, RFT1, RFX6, SDCCAG8, SH2B3, SLC16A11, SLC16A13, SLC19A2, SLC2A4, SLC30A8, SLC35A1,
SLC35C1, SLC39A8, SLC6A14, SMCHD1, SORL1, SPATA22, SRD5A2, SRD5A3, SSR4, STAG3, STAT3, STT3A, STT3B, STX5, SUGCT, SYCE1, SYCP2L, TACSTD2, TBC1D4, TBL1X, TCF12, TGFBI, TM2D3, TMEM165, TMEM67,
TNFRSF1A, TP63, TPP1, TREM2, TRIM32, TRMT10A, TTC21B, TTC8, TUB, UCP1, UCP3, UNC5C, VMA12, VMA22, VPS13B, VPS33A, WDPCP, WFS1, XRCC2, YIPF5, ZFP57

Genes annotated directly: confidence 5, MedlinePlus | confidence 4, UniProtKB-KW (159):
ABCC8, AGL, ALG12, ANOS1, APPL1, AQP2, AR, ARSA, ARSB, AVP, AVPR2, BCKDHA, BCKDHB, BLK, CCR5, CDKAL1, CEL, CHD7, CLN3, CLN5, CLN6, CLN8, COG5, COX10, COX15,
COXFA4, CTLA4, CTSD, DBT, DNAJC5, DOLK, DUOX2, DUOXA2, DUSP6, ENPP1, ETFA, ETFB, ETFDH, FEZF1, FGF17, FGF8, FGFR1, FLRT3, FMR1, FOXP3, FTO, G6PC1, GAA, GBA1, GBE1,
GCDH, GCK, GLB1, GM2A, GNAS, GNPTAB, GNPTG, GNS, GRN, GUSB, HEXA, HEXB, HGSNAT, HNF1A, HNF1B, HNF4A, HS6ST1, HSD17B3, IDS, IDUA, IGSF1, IL17RD, IL2RA, IL31RA, INSR,
IRS1, IYD, KCNJ11, KCNQ1, KLF11, LAMP2, LDLRAP1, LPL, LRPPRC, MCOLN1, MFSD8, MT-ATP6, MT-ND1, MT-ND2, MT-ND3, MT-ND5, MT-ND6, NAGLU, NARS2, NDUFAF5, NDUFS7, NDUFV1, NEUROD1, NKX2-5, NPC1,
NPC2, NR5A1, NSMF, OSMR, PAH, PAX4, PAX8, PDHA1, PDX1, PEX1, PEX10, PEX11B, PEX12, PEX13, PEX14, PEX16, PEX19, PEX2, PEX26, PEX3, PEX5, PEX6, PEX7, PFKM, PHYH,
PMM2, PNPLA3, POLG, PPT1, PROK2, PROKR2, PSAP, PTPN22, PYGL, PYGM, SCO2, SDHA, SEMA3A, SGSH, SLC35A2, SLC37A4, SLC3A1, SLC5A5, SLC7A9, SMPD1, SOX10, SPRY4, SUMF1, SUMO4, SURF1,
TACO1, TCF7L2, TG, THRA, TPO, TRHR, TSHB, TSHR, WDR11

Genes annotated directly: confidence 2, AmyCo | confidence 4, AmyCo (6):
ACTB, KRT5, KRT14, KRT1, ACTG1, LGALS7

Genes annotated directly: confidence 4, AmyCo (33):
- SDC3 (syndecan 3)
- IAPP (islet amyloid polypeptide)
- SDC1 (syndecan 1)
- A2M (alpha-2-macroglobulin)
- APCS (amyloid P component, serum)
- C9 (complement C9)
- SEMG1 (semenogelin 1)
- MFGE8 (milk fat globule EGF and factor V/VIII domain containing)
- C3 (complement C3)
- FN1 (fibronectin 1)
- DCD (dermcidin)
- ALB (albumin)
- AGRN (agrin)
- HBB (hemoglobin subunit beta)
- CALCB (calcitonin related polypeptide beta)
- SERPINA3 (serpin family A member 3)
- HBZ (hemoglobin subunit zeta)
- CLU (clusterin)
- LAMA1 (laminin subunit alpha 1)
- SDC2 (syndecan 2)
- LACRT (lacritin)
- ACTA2 (actin alpha 2, smooth muscle)
- AZGP1 (alpha-2-glycoprotein 1, zinc-binding)
- HSPG2 (heparan sulfate proteoglycan 2)
- NPPA (natriuretic peptide A)
- GPC1 (glypican 1)
- CALCA (calcitonin related polypeptide alpha)
- CHGB (chromogranin B)
- LECT2 (leukocyte cell derived chemotaxin 2)
- APOA2 (apolipoprotein A2)
- EEF1A1 (eukaryotic translation elongation factor 1 alpha 1)
- PRL (prolactin)
- ODAM (odontogenic, ameloblast associated)

Genes annotated directly: confidence 4, AmyCo; UniProtKB-KW (6):
APOA4, APOE, B2M, APOC2, FGA, LYZ
